PBX3 (PBX homeobox 3)
Homo sapiens, ChEA3 tissue library, all tissues

Content: genes co-expressed with the factor in samples of this tissue

Co-expressed genes (300):
PKIA, TFAP2B, VWC2L, GNG2, GNG3, NREP, SBK1, TTC3, CRMP1, RUFY3, NOVA1, PGM2L1, INA, SCN3A, CASD1, TUBA1A, EBF3, GSTA4, NCAM1, ATAT1, FNBP1L, PPP1R9A, FOXP2, RUNX1T1, TUBB2B,
PEG10, ST8SIA2, RBFOX2, NSG2, MLLT11, RGMB, ZC2HC1A, JPT1, NEXMIF, MAP2, GDAP1L1, DPYSL3, PBX1, MAP6, DPYSL5, ELAVL2, PAK3, UCHL1, BEX1, DPYSL4, MAPK8, BASP1, PPFIA2, FEZ1, YWHAQ,
SLC17A6, CALB2, SMIM18, ATCAY, ATF7IP, TMEM35A, NSG1, RAB3C, FRMD4A, AUTS2, ZCCHC12, STMN2, CD200, TRIM67, CHL1, ERC2, UBE2E3, RP11-39E3.5, POU3F2, TUBB2A, MYT1, TAGLN3, GPC2, KIDINS220, KIF3A,
CLASP2, PHF21B, ST6GAL2, FZD3, GAP43, BAZ2B, KLC1, REEP1, CEP170, MSANTD3-TMEFF1, ATL1, MAP1B, MAGED4B, DTD1, RAB9B, DENND2A, STOX2, CHRNA4, BEX4, SOBP, SLC4A1APP1, NDN, BEX2, SEPTIN3, ENO2,
PCDHB2, KIF5C, CXADR, TMEFF1, SHROOM2, GRIK1, AASDHPPT, KLHL13, PCDHGB6, ACTL6B, C18orf32, CDH9, DCLK1, TERF2IP, TUBB3, PNMA1, CAMTA1, CELF5, NGRN, FIGN, EN1, NDFIP1, CACNA2D1, SCN3B, KIF1B,
MAPK10, MARCKSL1, TMSB15A, HSDL1, RTN1, EBF1, XKR4, STMN1, CELF3, ENC1, EBF2, CSRNP3, MINAR1, UBE2D1, ELAVL3, HECTD2, GET1, MORN4, ADGRB3, NBEA, THSD7A, TCEAL7, ZNF536, KIAA1549, MAB21L1,
CNR1, KIF21A, KIFAP3, CCDC112, NEGR1, AKAP6, TMEM169, PCDH10, PAFAH1B3, FAXC, ITSN1, CCNI, BLCAP, H3-3A, TPGS2, NSD3, NWD2, BRINP3, XPR1, PCDH19, NUDT11, CTNNA2, MATCAP1, STMN4, VANGL2,
CDK5R1, CALM2, GPM6A, ZNF382, PTPRG, AC125634.1, TUSC3, ZFHX4, NEFL, MAPT, TCAF1, KIF3C, NKAIN1, SARAF, CCDC184, ZMIZ1, POU3F4, TMEM108, PTPRD, MAGED1, GPHN, PJA1, TMEM121B, ELAVL4, ANK3,
SRGAP3, NRCAM, DCLK2, DRAXIN, POU3F3, GDAP1, CPEB3, AJAP1, SNX4, GREB1L, ST8SIA1, TMEFF2, RP3-403A15.5, NDST3, RP11-382A20.3, CCSER1, PTPN5, SCN9A, SKOR2, BEX5, MAGEL2, ENO1P2, P2RX3, SNTG1, RAB2A,
PPP2R3A, DNER, RNF152, ZNF428, NMNAT2, APBA2, RAB30, CNTN1, JAKMIP2, KIF21B, DACH1, ARL3, GRIN2B, CCDC90B, AC109829.1, ULK2, BMP2KL, LHFPL4, CDH4, KLHL1, ZNF807P, IGLON5, MEIS3, LY6H, ADGRL3,
MVB12B, AC007559.1, HCN3, CDON, TMEM178B, SLC16A14, DDAH2, WDR47, LSAMP, SYT4, ANKRD46, RIMS2, ROBO1, LIN7A, NAP1L5, PIK3R3, SERP2, GABRB1, CDH8, SMAP1, GNG4, KLHL7, RCN2, SLC4A8, SCHIP1,
CELF1, PHYHIPL, ZNF33A, ASXL3, SYT13, KCTD16, TNIK, MYEF2, BEX3, AKAP9, TTC9B, ZNF25, BTBD8, LRFN5, TMSB10, B3GALNT1, TSPAN3, RSF1, SVOP, SVBP, SCAPER, SGIP1, CNPY1, DYNC1I2, RASAL2
